Transcription factor: CREB1 (cAMP responsive element binding protein 1)
Species: Homo sapiens
Database: ChEA3 tissue library, ovary
Content: genes co-expressed with the factor in samples of this tissue

Co-expressed genes (300):
SF3B1, MOB1A, SP3, ZNF322, ZNF148, TIA1, ZFR, CGGBP1, ZMYM4, DDX6, ZNF451, ZNF644, RLF, ZBTB44, PPP4R2, ZNF680, GABPA, ZNF800, NCKAP1, XPO1, FBXL3, POT1, SPAST, ZNF33A, ZNF770,
SLC35A5, MARCHF7, AFTPH, KRIT1, RBBP4, ZBTB41, ZNF518A, B3GNT2, ARL5A, RBM27, ZNF292, CFAP97, HIPK3, ZBTB33, ZNF24, BMPR2, PNRC1, OMA1, HNRNPLL, HBP1, ZMYM2, WASL, PLCG2, REST, ALG10B,
FEM1B, SKIL, FOXN2, TMED10, DSG2, PCNP, ZC3H11A, MAP9, RICTOR, DPY19L4, CTNNB1, ZNF260, RAB22A, KANSL1L, GLRX5, PCMTD2, FHIP2A, CCNT2, THNSL1, TMEM260, PHIP, FBXL4, IREB2, ZNF626, ITCH,
CAND1, MORC3, SINHCAF, TBL1XR1, RIF1, EPC1, PRKCI, ADNP, FAM8A1, CLOCK, PIK3C2A, ADD3, GOLM2, ATP2B1, RYBP, MAN1A2, MFN1, GPBP1L1, MKLN1, IRF2BP2, PCMTD1, ARL5B, WDFY1, NDUFS1, LMAN1,
TRIP12, EIF2AK2, SERP1, XRCC5, PUM2, SLC30A6, RAB11FIP2, ZNF146, PPM1A, ARHGAP5, SPIN1, COP1, FASTKD2, ATL2, PREPL, MINDY2, PURB, SEPTIN2, OXR1, VEZF1, FRS2, ELMOD2, UBXN2B, GTF2I, ZNF543,
ZFP62, CMTM6, ANKIB1, LAMP2, CTDSPL2, MEX3C, ASNSD1, TMEM106B, AZIN1, AGFG1, TOMM70, LIN7C, DIPK2A, PPEF2, POLR2M, PLLP, MAGT1, SOCS5, AFF4, NRSN1, ZFX, CCNI, POLR2B, ZDHHC20, MYNN,
MIER1, BMPR1A, ZMYM1, ZNF107, SLC25A36, IKZF5, RNF138, SCYL2, RPRD1A, ZYG11B, CCNG2, KLHL24, TRUB1, TRMT1L, TM9SF2, IQGAP1, LMBR1, ARPC5, EFCAB14, TTC3, UFL1, OSBPL8, MTPN, SPTY2D1, XRN2,
ERLEC1, DCUN1D1, CARF, PTPN4, SHOC2, DYRK2, MAT2B, SUB1, CDC42, FAM204A, TMEM230, RYK, STAG2, CD46, INO80D, BIRC6, FAM20B, TSC22D1, THADA, XIAP, ABI2, SCAMP1, ZNF655, LIMS1, TRAPPC8,
SETX, ZZZ3, FNIP1, ZBTB10, FGD4, PBRM1, ZNF254, ERBB4, SUCO, SIKE1, ARHGAP12, APPL1, ASXL2, CEP70, LRRC58, SRP9, ZNF664, MRPL42, API5, PRKRA, SLC30A9, PUM1, H3-3A, ZMPSTE24, KCTD12,
KIDINS220, HSD17B12, ELF2, AHR, NAB1, WDR48, ZNF140, CUL5, EPC2, ZNF91, ZMYM6, PPP1CB, TNKS, CACUL1, H1-2, SMARCAD1, NPAT, PLXDC2, CRNKL1, PATJ, KLF3, G2E3, WAPL, SIX4, UBE3A,
ZNF681, EPM2AIP1, RLIM, MOSPD2, AGL, CPNE3, UBXN4, CNST, BBS10, HECTD2, PTEN, SLC30A5, ZNF268, UBE2D3, CAPRIN1, HAPSTR1, BMPR1B, RNF141, STRN, PPP4R3A, ZNF93, MAP3K2, ICE1, PIK3CA, ATF7IP,
PCGF5, UBR2, SELENOP, FBXO21, H1-3, TRAPPC11, HCFC2, TMED2, MGA, ZBTB1, PPP4R3B, ZNF627, PRKAA1, PKP2, DDX17, ZNF708, STK38L, SACK1A, CEP68, EXOC4, SCAF8, ZNF572, EDEM3, ZKSCAN8, C5orf15
